Organism: Drosophila melanogaster
Source: FlyEnrichr library GO Biological Process GeneRIF Predicted zscore
Set type: genes predicted for the term from their co-expression with genes already linked to it

Genes (90):
- trn (tartan)
- Lac (Lachesin)
- Cad99C (Cadherin 99C)
- drl (derailed)
- dally (division abnormally delayed)
- emc (extra macrochaetae)
- sinu (sinuous)
- ci (cubitus interruptus)
- Dad (Daughters against dpp)
- fj (four-jointed)
- heph (hephaestus)
- mirr (mirror)
- tup (tailup)
- Wnt5 (Wnt oncogene analog 5)
- Doc2 (Dorsocross2)
- TBPH (TAR DNA-binding protein-43 homolog)
- salm (spalt major)
- Ser (Serrate)
- grh (grainy head)
- grn (grain)
- uif (uninflatable)
- Inx3 (Innexin 3)
- B-H1 (BarH1)
- Tollo (tollo)
- hth (homothorax)
- comm (commissureless)
- ths (thisbe)
- ft (fat)
- 18w (18 wheeler)
- ogre (optic ganglion reduced)
- hid (head involution defective)
- Toll-7 (Toll-7)
- bou (boudin)
- ds (dachsous)
- Acn (Acinus)
- Psi (P-element somatic inhibitor)
- mav (maverick)
- Inx2 (Innexin 2)
- Ten-a (Tenascin accessory)
- noc (no ocelli)
- S (Star)
- nkd (naked cuticle)
- hbs (hibris)
- fng (fringe)
- crb (crumbs)
- aPKC (atypical protein kinase C)
- Eph (Eph receptor tyrosine kinase)
- Cirl (Calcium-independent receptor for alpha-latrotoxin)
- tkv (thickveins)
- AGO1 (Argonaute-1)
- sas (stranded at second)
- fz (frizzled)
- nmo (nemo)
- EcR (Ecdysone receptor)
- Cad96Ca (Cadherin 96Ca)
- esn (espinas)
- bowl (brother of odd with entrails limited)
- robo2 (roundabout 2)
- eyg (eyegone)
- Nrg (Neuroglian)
- ihog (interference hedgehog)
- ec (echinus)
- ab (abrupt)
- en (engrailed)
- Nrx-IV (Neurexin IV)
- Fas3 (Fasciclin 3)
- tara (taranis)
- Ephrin (ephrin)
- PlexB (Plexin B)
- numb (numb)
- rols (rolling pebbles)
- CtBP (C-terminal Binding Protein)
- wit (wishful thinking)
- chn (charlatan)
- shg (shotgun)
- vari (varicose)
- fz2 (frizzled 2)
- Gli (Gliotactin)
- N (Notch)
- ed (echinoid)
- sano (serrano)
- wnd (wallenda)
- Dll (Distal-less)
- Dlish (Dachs ligand with SH3s)
- wg (wingless)
- exd (extradenticle)
- jing (jing)
- Sema2b (Semaphorin 2b)
- Sxl (Sex lethal)
- Egfr (Epidermal growth factor receptor)

Gene set: transcytosis (GO:0045056)
